# L-glutamate import across plasma membrane

Organism: Arabidopsis thaliana
Source: Gene Ontology annotations
Aspect: biological process
Evidence codes: IDA direct assay; IMP mutant phenotype

The directed movement of L-glutamate from outside of a cell, across the plasma membrane and into the cytosol.

Genes annotated directly (4):
- AAP1 (amino acid permease 1): acts upstream of or within, IMP PMID:25005136
- AAT1 (amino acid transporter 1): involved in, IDA PMID:8618839
- AT3G01760 (Transmembrane amino acid transporter family protein): acts upstream of or within, IMP PMID:25005136
- UMAMIT14 (nodulin MtN21 /EamA-like transporter family protein): acts upstream of or within, IDA PMID:26628011

Identifier: GO:0098712
Synonyms: L-glutamate import into cell; L-glutamate(1-) import into cell
Parent terms: is a L-glutamate transmembrane transport; is a amino acid import across plasma membrane
